Organism: Homo sapiens
Source: miEAA, miRPathDB GO Biological process mature

microRNAs (25):
hsa-let-7b-5p, hsa-miR-126-3p, hsa-miR-140-5p, hsa-miR-145-5p, hsa-miR-184, hsa-miR-185-5p, hsa-miR-199a-3p, hsa-miR-199a-5p, hsa-miR-199b-5p, hsa-miR-200a-3p, hsa-miR-200b-3p, hsa-miR-200c-3p, hsa-miR-203a-3p, hsa-miR-204-5p, hsa-miR-218-5p, hsa-miR-296-5p, hsa-miR-29b-3p, hsa-miR-410-3p, hsa-miR-429, hsa-miR-4520-2-3p, hsa-miR-4720-3p, hsa-miR-524-5p, hsa-miR-6509-5p, hsa-miR-9-5p, hsa-miR-942-3p

microRNA set: vascular smooth muscle cell differentiation
